# P6.p male

Organism: Caenorhabditis elegans
Source: Alliance of Genome Resources curated wild-type expression

Genes expressed here (3):
- lin-17 (Frizzled-4): (Nematoda Life Stage, in situ reporter) PMID:16631156
- lin-39 (Homeobox protein lin-39): (Nematoda Life Stage, in situ reporter) PMID:8101474
- ref-2 (Zinc finger transcription factor ref-2): (Nematoda Life Stage, immunohistochemistry) PMID:12091304

Identifier: WBbt:0008124
Parent terms: is a P6.p; is a hyp7 precursor cell
